# DUXA

Organism: Homo sapiens
Source: miEAA, miRTarBase mature

microRNAs (15):
hsa-miR-3199 hsa-miR-365a-5p hsa-miR-365b-5p hsa-miR-4269 hsa-miR-4438 hsa-miR-4722-3p hsa-miR-4740-3p hsa-miR-6715b-5p hsa-miR-6727-3p hsa-miR-6747-3p hsa-miR-6778-3p hsa-miR-6804-3p hsa-miR-7151-3p hsa-miR-7153-3p hsa-miR-8052
